regulation of mitotic cell cycle phase transition
Caenorhabditis elegans, Gene Ontology annotations

Any process that modulates the frequency, rate or extent of mitotic cell cycle phase transition.

Identifier: GO:1901990
Synonyms: mitotic cell cycle control
Parent terms: is a regulation of mitotic cell cycle; is a regulation of cell cycle phase transition
Regulates: regulates mitotic cell cycle phase transition
Child terms with annotated genes: regulation of exit from mitosis (5); regulation of G2/M transition of mitotic cell cycle (20); regulation of mitotic metaphase/anaphase transition (32); negative regulation of mitotic cell cycle phase transition (28); positive regulation of mitotic cell cycle phase transition (17); regulation of G1/S transition of mitotic cell cycle (22)
Aspect: biological process
Evidence codes: IEA electronic annotation; IMP mutant phenotype

Genes annotated directly (2):
- pptr-2 (Serine/threonine protein phosphatase 2A regulatory subunit): involved in, IEA
- npp-16 (Nuclear pore complex protein npp-16): involved in, IMP PMID:20053678

Further genes annotated to more specific terms (66):
air-2 apc-11 bir-1 bub-1 bub-3 cdc-14 cdc-25.1 cdc-25.2 cdc-25.3 cdc-25.4 cdk-1 cdk-2 cdk-4 cdt-2 chk-1 cki-1 csc-1 cyb-3 cyd-1 cye-1 czw-1 dpff-1 dpl-1 egl-44 egl-46
emb-27 gfi-3 ham-3 hpr-17 kin-33 kin-34 knl-1 lcmt-1 let-526 lin-35 lrr-1 mat-3 mre-11 nabp-1 nhr-67 npp-19 npp-7 pbrm-1 phf-10 psme-3 rod-1 san-1 sel-13 snfc-5 spdl-1
such-1 swsn-1 swsn-2.2 swsn-3 swsn-4 swsn-6 swsn-7 swsn-9 tres-1 txt-2 wee-1.1 wee-1.3 Y43D4A.6 zfyv-19 zwl-1 zyg-1
